replicative senescence
Homo sapiens, Harmonizome dataset GO Biological Process Annotations 2015

A cell aging process associated with the dismantling of a cell as a response to telomere shortening and/or cellular aging. (Gene Ontology, GO_0090399)

Link: http://amigo.geneontology.org/amigo/term/GO:0090399
Set type: biological process

Genes (11):
ATM ATR CDKN2A CHEK1 CHEK2 CTC1 MME PLA2R1 TERT TP53 WNT16
